keratosis follicularis
Rattus norvegicus, Rat Genome Database disease ontology annotations

An autosomal dominantly inherited skin disorder characterized by warty malodorous papules that coalesce into plaques. It is caused by mutations in the ATP2A2 gene encoding SERCA2 protein, one of the SARCOPLASMIC RETICULUM CALCIUM-TRANSPORTING ATPASES. The condition is similar, clinically and histologically, to BENIGN FAMILIAL PEMPHIGUS, another autosomal dominant skin disorder. Both diseases have defective calcium pumps (CALCIUM-TRANSPORTING ATPASES) and unstable desmosomal adhesion junctions (DESMOSOMES) between KERATINOCYTES.

Identifier: DOID:2734
Synonyms: acantholytic dyskeratotic epidermal nevi; Acantholytic Dyskeratotic Epidermal Nevus; DAR; Darier's Disease; Darier disease; Dariers Disease
Parent terms: is a keratosis; is a Genetic Skin Diseases
Child terms with annotated genes: keratosis follicularis spinulosa decalvans (1); X-linked amelogenesis imperfecta hypoplastic/hypomaturation 2 (12); Darier Disease, Segmental (1); Darier Disease, Acral Hemorrhagic Type (1)
Evidence codes: ISO sequence orthology; ISS sequence or structural similarity

Genes annotated directly (3):
- Anxa1 (annexin A1): ISO PMID:8919037
- Atp2a2 (ATPase sarcoplasmic/endoplasmic reticulum Ca2+ transporting 2): ISO from OMIM; ISO PMID:10080178; ISO from ClinVar PMID:10441323; 2 more
- Dync2h1 (dynein cytoplasmic 2 heavy chain 1): ISO from ClinVar PMID:25741868

Further genes annotated to more specific terms (13):
Braf, Adnp, Sack1h, Stxbp1, Mtor, Dhdds, Plcg1, Map2k1, Csnk2a1, Mbtps2, Arsl, Arid1b, Phip
